Organism: Rattus norvegicus
Source: Gene Ontology annotations
Aspect: biological process
Evidence codes: IBA biological aspect of ancestor; IEA electronic annotation; ISO sequence orthology; ISS sequence or structural similarity

Genes annotated directly (10):
- Cib2: involved in, ISS; IBA; IEA; ISO
- Calb1 (calbindin 1): involved in, IEA
- Psen2 (presenilin 2): involved in, IBA
- Selenon (selenoprotein N): involved in, IBA; IEA; ISO
- Trpv6 (transient receptor potential cation channel, subfamily V, member 6): acts upstream of or within, ISO | involved in, ISS; ISO
- Cib3: involved in, IBA
- Itpr3 (inositol 1,4,5-trisphosphate receptor, type 3): involved in, ISS; ISO
- Calhm5: involved in, ISS; IEA; ISO
- Wfs1 (wolframin ER transmembrane glycoprotein): involved in, IEA; IBA; ISO
- Psen1 (presenilin 1): involved in, IBA

Genes annotated directly: acts upstream of or within, ISO (17):
Apoe, Cav1, Ccdc3, Ccdc47, Fam3a, Grin1, Hrc, Kdr, Kl, Lcn6, Letmd1, Sgcd, Snx10, Stc2, Tnfsf11, Trim24, Umod

Genes annotated directly: involved in, IEA; ISO (10):
- Jph2 (junctophilin 2)
- Wnk4 (WNK lysine deficient protein kinase 4)
- Alpl (alkaline phosphatase, biomineralization associated)
- Slc24a4 (solute carrier family 24 member 4)
- Pth (parathyroid hormone)
- Atp6v1b1 (ATPase H+ transporting V1 subunit B1)
- Fam20a (FAM20A, golgi associated secretory pathway pseudokinase)
- Tmtc2 (transmembrane O-mannosyltransferase targeting cadherins 2)
- Trpv5 (transient receptor potential cation channel, subfamily V, member 5)
- Abcc6 (ATP binding cassette subfamily C member 6)

Genes annotated directly: involved in, ISO (13):
- Ankh (ANKH inorganic pyrophosphate transport regulator)
- Asph (aspartate-beta-hydroxylase)
- Cst5 (cystatin D)
- Cyp27b1 (cytochrome P450, family 27, subfamily b, polypeptide 1)
- Enpp1 (ectonucleotide pyrophosphatase/phosphodiesterase 1)
- Fgf23 (fibroblast growth factor 23)
- Fgfr1 (Fibroblast growth factor receptor 1)
- Fgfr3 (fibroblast growth factor receptor 3)
- Nt5e (5' nucleotidase, ecto)
- Slc34a1 (solute carrier family 34 member 1)
- Slc8a1 (solute carrier family 8 member A1)
- Spp1 (secreted phosphoprotein 1)
- Znhit1 (zinc finger, HIT-type containing 1)

Shown not to apply (1):
- Snca (synuclein alpha): involved in, ISO

Further genes annotated to more specific terms (211):
AABR07005775.1, Adcy8, Adora1, Afg3l2, Ank2, Anxa6, Anxa7, App, Atf4, Atp13a1, Atp13a2, Atp13a4, Atp13a5, Atp1b1, Atp2a1, Atp2a2, Atp2a3, Atp2b1, Atp2b2, Atp2b3, Atp2b4, Atp2c1, Atp2c2, Bak1, Bax,
Bcl2, Bnip3, Bok, C1h19orf12, C5, Cacna1a, Cacna1b, Cacna1c, Cacna1d, Cacna1e, Cacna1f, Cacnb2, Cacnb4, Calb2, Calca, Calcb, Camk2d, Cartpt, Casq2, Casr, Cav2, Cav3, Ccl12, Ccl2, Ccl3,
Ccl5, Ccr1, Ccr2, Cd40, Cdh23, Cdh5, Cdk5, Cherp, Chga, Chrna7, Clcc1, Cln3, Cnga1, Cngb1, Cnr1, Csrp3, Ctrc, Cul5, Dhrs7c, Disc1, Dmpk, Dmtn, Drd2, Drd3, Drd4,
Edn1, Edn2, Edn3, Ednra, Eif3e, ENSRNOG00000066493, ENSRNOG00000066670, Erc1, Erc2, F2, Fto, Fxn, Fxyd1, Fzd9, Gcm2, Gper1, Gpr12, Gpr3, Grid2ip, Grik2, Grin2a, Grin2b, Grina, Hcrtr1, Hcrtr2,
Herpud1, Hexb, Htr1b, Htr2a, Htr2b, Htr2c, Immt, Inpp4b, Itpr1, Kcnh1, Kcnk16, Kctd17, Kel, Letm1, LOC120098270, Maip1, Marcksl1, Mcu, Mcub, Mcur1, Mfn2, Micu1, Micu2, Micu3, Myh7b,
Myo5a, Ncs1, Nol3, Nppc, Nptn, Npy, Npy1r, Ntrk2, Osbpl2, P2rx1, P2rx2, P2ry1, P2ry2, P2ry4, Pacs2, Pdzd8, Pgm1, Pik3cb, Pkhd1, Pln, Pml, Prkca, Prkcb, Prkce, Pth1r,
Pygm, Rap1gds1, Rgn, Rimbp2, Rmdn3, Ryr1, Ryr2, Ryr3, S100vp, Selenok, Slc10a7, Slc24a1, Slc24a2, Slc24a3, Slc24a5, Slc25a23, Slc25a27, Slc30a1, Slc35g1, Slc8a2, Slc8a3, Slc8b1, Sppl2c, Stc1, Stim1,
Stim2, Stoml2, Sv2a, Sv2b, Synpo, Sypl2, Tex101, Tgfb1, Tgm2, Thada, Tmbim6, Tmco1, Tmem165, Tmem178a, Tmem203, Tmem64, Tmtc4, Tnni3, Tpcn2, Trdn, Trpa1, Trpc1, Trpc2, Trpc3, Trpc4,
Trpc7, Trpm8, Trpv4, Tspoap1, Vapb, Vdr, Vps54, Wnt5a, Xk, Xndc1n, Ywhae

GO term: calcium ion homeostasis
Any process involved in the maintenance of an internal steady state of calcium ions within an organism or cell.
Identifier: GO:0055074
Synonyms: regulation of calcium ion concentration
Parent terms: is a monoatomic cation homeostasis; is a inorganic ion homeostasis
Child terms with annotated genes: intracellular calcium ion homeostasis (227)
